Organism: Homo sapiens
Source: Harmonizome dataset Rummagene Transcription Factor Associations 2026
Set type: transcription factor
Association: gene-transcription factor associations from automated text-mining of biomedical literature
Measurement: association by text-mining

Genes (57):
- ACY3 (aminoacylase 3)
- AMPD2 (adenosine monophosphate deaminase 2)
- BTG2 (BTG anti-proliferation factor 2)
- BTRC (beta-transducin repeat containing E3 ubiquitin protein ligase)
- CACNA2D3 (calcium voltage-gated channel auxiliary subunit alpha2delta 3)
- CASP7 (caspase 7)
- CLEC16A (C-type lectin domain containing 16A)
- DHX34 (DExH-box helicase 34)
- DLX4 (distal-less homeobox 4)
- DYNC1LI2 (dynein cytoplasmic 1 light intermediate chain 2)
- ENPP4 (ectonucleotide pyrophosphatase/phosphodiesterase 4)
- FAAP100 (FA core complex associated protein 100)
- FXYD5 (FXYD domain containing ion transport regulator 5)
- GBA1 (glucosylceramidase beta 1)
- GIMAP7 (GTPase, IMAP family member 7)
- HAAO (3-hydroxyanthranilate 3,4-dioxygenase)
- HPGDS (hematopoietic prostaglandin D synthase)
- HVCN1 (hydrogen voltage gated channel 1)
- ITIH5 (inter-alpha-trypsin inhibitor heavy chain 5)
- LANCL1 (LanC like glutathione S-transferase 1)
- LMOD1 (leiomodin 1)
- MAPK10 (mitogen-activated protein kinase 10)
- MAPK8IP2 (mitogen-activated protein kinase 8 interacting protein 2)
- MIB1 (MIB E3 ubiquitin protein ligase 1)
- NFIA (nuclear factor I A)
- NPIPB15 (nuclear pore complex interacting protein family member B15)
- NR3C2 (nuclear receptor subfamily 3 group C member 2)
- PANX2 (pannexin 2)
- PLEKHB2 (pleckstrin homology domain containing B2)
- POU2AF1 (POU class 2 homeobox associating factor 1)
- PPM1K (protein phosphatase, Mg2+/Mn2+ dependent 1K)
- PPP3R1 (protein phosphatase 3 regulatory subunit B, alpha)
- PRUNE1 (prune exopolyphosphatase 1)
- PSMB4 (proteasome 20S subunit beta 4)
- RFX3 (regulatory factor X3)
- RNF168 (ring finger protein 168)
- SET (SET nuclear proto-oncogene)
- SETBP1 (SET binding protein 1)
- SLC9A5 (solute carrier family 9 member A5)
- SORBS1 (sorbin and SH3 domain containing 1)
- SOS2 (SOS Ras/Rho guanine nucleotide exchange factor 2)
- SP4 (Sp4 transcription factor)
- STRBP (spermatid perinuclear RNA binding protein)
- THSD7B (thrombospondin type 1 domain containing 7B)
- TMCC1 (transmembrane and coiled-coil domain family 1)
- TNFRSF10B (TNF receptor superfamily member 10b)
- TPSD1 (tryptase delta 1)
- TSG101 (tumor susceptibility 101)
- TSPAN15 (tetraspanin 15)
- TYK2 (tyrosine kinase 2)
- ZBED5 (zinc finger BED-type containing 5)
- ZKSCAN3 (zinc finger with KRAB and SCAN domains 3)
- ZMIZ2 (zinc finger MIZ-type containing 2)
- ZNF423 (zinc finger protein 423)
- ZNF431 (zinc finger protein 431)
- ZNF853 (zinc finger protein 853)
- ZSCAN9 (zinc finger and SCAN domain containing 9)

Gene list: PMC12486367-Supplementary_Data2.pdf-453-HOXC6_HOXC6
Study: PMC12486367
